PD232949
Homo sapiens, Probes & Drugs

Targets (5):
- MAPT (microtubule associated protein tau): biochemical pActivity 5.1
- NPC1 (NPC intracellular cholesterol transporter 1): biochemical pActivity 5.95
- RAB9A (RAB9A, member RAS oncogene family): biochemical pActivity 6.05
- SMN1 (survival of motor neuron 1, telomeric): biochemical pActivity 4.6
- STAT1 (signal transducer and activator of transcription 1): cellular pActivity 5.87
